Disease: familial hyperinsulinemic hypoglycemia 1
Species: Rattus norvegicus
Database: Rat Genome Database disease ontology annotations
Description: A hyperinsulinemic hypoglycemia characterized by autosomal recessive inheritance of hyperinsulinemic hypoglycemia that is resistant to diazoxide treatment that has material basis in mutation in the ABCC8 gene on chromosome 11p15.
Identifier: DOID:0070219
Synonyms: CONGENITAL ISOLATED HYPERINSULINISM; HHF1; HYPERINSULINEMIC HYPOGLYCEMIA DUE TO FOCAL ADENOMATOUS HYPERPLASIA; HYPERINSULINISM, CONGENITAL; HYPERINSULINISM, FAMILIAL, WITH PANCREATIC NESIDIOBLASTOSIS
Parent terms: is a autosomal dominant disease; is a autosomal recessive disease; is a hyperinsulinemic hypoglycemia
Evidence codes: ISO sequence orthology; ISS sequence or structural similarity

Genes annotated directly (2):
- Hadh (hydroxyacyl-CoA dehydrogenase): ISO from ClinVar PMID:25741868
- Abcc8 (ATP binding cassette subfamily C member 8): ISO from OMIM; ISO from ClinVar PMID:10204114; ISS from MouseDO
